NEK8 (NIMA related kinase 8)
Homo sapiens, KEA3, HIPPIE library

Content: binding partners from HIPPIE

Interacting proteins (37):
- UXT (ubiquitously expressed prefoldin like chaperone)
- ANKS3 (ankyrin repeat and sterile alpha motif domain containing 3)
- TUBA1A (tubulin alpha 1a)
- RPAP3 (RNA polymerase II associated protein 3)
- NEK7 (NIMA related kinase 7)
- NUDCD3 (NudC domain containing 3)
- TCF4 (transcription factor 4)
- CDC37 (cell division cycle 37, HSP90 cochaperone)
- HSP90AA1 (heat shock protein 90 alpha family class A member 1)
- STIP1 (stress induced phosphoprotein 1)
- SUGT1 (SGT1 assembly cochaperone of MIS12 kinetochore complex)
- TTC4 (tetratricopeptide repeat domain 4)
- BICD2 (BICD cargo adaptor 2)
- CSN2 (casein beta)
- HSP90AB1 (heat shock protein 90 alpha family class B member 1)
- ABL1 (ABL proto-oncogene 1, non-receptor tyrosine kinase)
- NEK8 (NIMA related kinase 8)
- TGFBR1 (transforming growth factor beta receptor 1)
- FYN (FYN proto-oncogene, Src family tyrosine kinase)
- CACYBP (calcyclin binding protein)
- ACVR1 (activin A receptor type 1)
- FKBP4 (FKBP prolyl isomerase 4)
- CDKAL1 (CDKAL1 threonylcarbamoyladenosine tRNA methylthiotransferase)
- GRB2 (growth factor receptor bound protein 2)
- MTR (5-methyltetrahydrofolate-homocysteine methyltransferase)
- HSPA6 (heat shock protein family A (Hsp70) member 6)
- PIH1D1 (PIH1 domain containing 1)
- NUDCD2 (NudC domain containing 2)
- NEK9 (NIMA related kinase 9)
- TTC1 (tetratricopeptide repeat domain 1)
- AIP (AHR interacting HSP90 co-chaperone)
- EGFR (epidermal growth factor receptor)
- NCK1 (NCK adaptor protein 1)
- ANKS6 (ankyrin repeat and sterile alpha motif domain containing 6)
- MOB4 (MOB family member 4, phocein)
- NUDC (nuclear distribution C, dynein complex regulator)
- UNC45A (unc-45 myosin chaperone A)
